# ribonucleoprotein complex subunit organization

Organism: Homo sapiens
Source: Harmonizome dataset GO Biological Process Annotations 2015
Set type: biological process

Any process in which macromolecules aggregate, disaggregate, or are modified, resulting in the formation, disassembly, or alteration of a ribonucleoprotein complex. (Gene Ontology, GO_0071826)

Genes (154):
DDX1, RPF2, SMNDC1, DDX6, SART3, GCFC2, PRPF3, ADAR, LUC7L, EIF3K, SART1, AGO4, PRMT5, RBMXL1, DENR, ATXN2, NCBP2, NIP7, SRSF5, PRMT7, SNRPE, SFSWAP, BRIX1, PHAX, SRSF1,
ZRSR2, MTERF4, EIF3I, RPS14, PSIP1, KIF5B, YTHDC1, RPS19, EIF3E, TICRR, PTBP2, MTIF3, ATXN2L, SHQ1, BICD1, EIF2A, SF3A3, NSUN4, LSM14A, DDX3X, RBM5, SNRNP200, GEMIN8, EIF3B, MRRF,
OGFOD1, GEMIN2, RPS6, AGO1, SNRPF, SNRPD2, EIF3L, RPL38, MTIF2, CLP1, PUM2, PIH1D1, SLU7, SNRPG, MCTS1, EIF3F, SRSF12, LIMD1, EIF3G, SNRPD3, USP39, PATL1, GRB7, POLR2D, GEMIN5,
LUC7L3, NUFIP1, DDX39B, SRSF6, SNRPB, SF3A1, AGO2, GEMIN4, DDX23, EFL1, RPS15, CIRBP, RPS17, TDRD5, EIF6, PRPF6, TFIP11, SF3A2, RAMAC, USP4, TXNL4B, SNRPC, NCBP1, TARBP2, GEMIN7,
NOL3, EIF3A, TSR1, RRP7A, WDR77, DYNC1H1, LUC7L2, TXNL4A, RC3H1, NPM1, CLNS1A, EIF3CL, SNRPD1, EIF3J, SRSF9, NOCT, CELF4, SETX, KLC1, PRPF8, RPSA, CRNKL1, CELF1, CNOT7, C1QBP,
CD2BP2, TGS1, ZNHIT6, GFM2, AGO3, ERAL1, EIF3H, EIF3C, GEMIN6, PLD6, EIF3D, SRSF10, SRPK2, PRPF31, DDX20, EIF2D, PRPF19, MBNL1, SNUPN, RPF1, BMS1, VCX, STRAP, SF1, DICER1,
SCAF11, EIF3M, MPV17L2, SBDS

Link: http://amigo.geneontology.org/amigo/term/GO:0071826
